Organism: Caenorhabditis elegans
Source: Alliance of Genome Resources disease annotations
Evidence codes: IEA electronic annotation

Associated genes (8):
- cox-11: implicated via orthology, IEA based on COX11 (Sce)
- cox-6A: implicated via orthology, IEA based on levy (Dme)
- cox-6B (Cytochrome oxidase c subunit VIb): implicated via orthology, IEA based on COX12 (Sce)
- cua-1 (P-type Cu(+) transporter): implicated via orthology, IEA based on Atp7a (Mmu)
- eat-3: implicated via orthology, IEA based on MGM1 (Sce)
- glp-4 (Valine--tRNA ligase): implicated via orthology, IEA based on VAS1 (Sce)
- polg-1 (DNA-directed DNA polymerase): implicated via orthology, IEA based on POLG (Hsa)
- sdhb-1 (Succinate dehydrogenase): implicated via orthology, IEA based on SDH2 (Sce)

Further genes annotated to more specific terms (11):
- F32D8.5
- F45G2.9
- mttu-1
- rnr-2 (Ribonucleoside-diphosphate reductase small chain)
- T23B5.4 (Prokaryotic-type class I peptide chain release factors domain-containing protein)
- sco-1 (Thioredoxin domain-containing protein)
- fbxl-2 (F-box domain-containing protein)
- wah-1 (Pyr_redox_2 domain-containing protein)
- cox-15 (EOG090X04TT)
- coa-5 (Cytochrome c oxidase assembly factor 5)
- suca-1 (Succinate--CoA ligase)

Disease: mitochondrial encephalomyopathy
A heterogenous group of disorders characterized by alterations of mitochondrial metabolism that result in muscle and nervous system dysfunction. These are often multisystemic and vary considerably in age at onset (usually in the first or second decade of life), distribution of affected muscles, severity, and course. (From Adams et al., Principles of Neurology, 6th ed, pp984-5)
Identifier: DOID:890
Synonyms: mitochondrial encephalomyopathies
Parent terms: is a mitochondrial myopathy; is a Metabolic Brain Diseases
Child terms with annotated genes: COX deficiency, infantile mitochondrial myopathy (3); mitochondrial complex V (ATP synthase) deficiency nuclear type 2 (1); Alpers-Huttenlocher syndrome (1); mitochondrial DNA depletion syndrome 5 (1); mitochondrial DNA depletion syndrome 8A (1); mitochondrial DNA depletion syndrome 13 (1); mitochondrial DNA depletion syndrome 14 (1); combined oxidative phosphorylation deficiency 7 (1); combined oxidative phosphorylation deficiency 6 (1); MERRF Syndrome (1); MELAS syndrome (1)
